Set: SAT
Species: Homo sapiens
Database: Harmonizome dataset DepMap CRISPR Gene Dependency
Description: cell line derived from -666 (Catalogue of Somatic Mutations In Cancer)
Link: https://depmap.org/portal/cell_line/ACH-001641
Set type: cell line
Association: gene-cell line associations by sensitivity of cell line to gene knockdown
Measurement: relative cell proliferation

Genes (256):
ATOH7, CELF6, CLSTN2, AQP9, FADS2, HSD17B3, FNDC5, TRPC7, AMHR2, GABRG3, FBP2, CST6, PSTPIP1, CAMK1G, GLYCTK, OR9G4, GPR6, GABRB3, BIN2, ST6GALNAC3, ADAMTS13, SLC28A2, OR5D16, PLA2G4F, FRZB,
ANKDD1A, BPI, ENHO, VPS37C, CEP44, TAGLN3, OR4D6, PDE8B, OR10AD1, ENTREP2, PRDX1, GJD4, HOXC4, TTBK1, SLC27A2, SLC51B, ANKRD34C, GABRA5, CAPRIN1, RIMS3, TBC1D1, PDE1B, COL4A4, SLC22A17, DOK1,
OR10J5, F5, SP9, ITGAL, NMUR2, MS4A10, GRM2, KLF17, TBC1D21, BATF2, VSTM2B, DCAF4, TP63, EDF1, HAO2, OR5T2, APOBR, MIIP, CHRM1, KCNJ3, CCDC180, CRABP1, SVEP1, MS4A8, TMOD2,
ADRA2B, GJD2, SCN2A, HPCAL4, RNF5, CKAP2L, TMEM174, SLC22A11, XKR4, EPB41L5, CAPN5, HDAC6, PLVAP, ATP6V0E1, GFAP, ZAP70, FFAR1, NHLH1, LINGO1, CA12, CD1A, TEPSIN, DNAL4, QPRT, ACTR5,
NOS2, SCGB1D1, C3orf18, GOLGA7, EFS, STAC2, OR51G2, ERBB3, ADAMTS20, AQP6, MAP1A, DCAF6, PLCH1, PPP1R26, STAP1, PALD1, NOVA1, GSDMA, GTSF1L, NPHS2, GRIK2, GRB14, FMN1, SLC33A1, KIF22,
HS3ST4, TMEM8B, SMOX, BAG6, DMRTB1, NEFH, SKOR1, CFP, FMNL3, GJA3, GSTM3, ATF7IP, ATF6, ADGRE3, GSG1L, KCNG1, H1-7, UNC5B, SLC22A6, HCCS, LIN37, MVP, ZNF236, PLA2G3, LRRC10B,
SBK1, WIZ, CEP43, CCL21, PFDN4, DIRAS3, OR2AE1, REEP1, MYMK, CRACD, TMOD1, PARM1, SYNDIG1L, TEX29, KBTBD13, GABRA1, OCA2, NLRC5, OR5B2, C5orf34, ANP32D, EPB42, ARGFX, EGFR, UNC13C,
OR5J2, OSBPL9, WFDC12, OR6C3, OR4K15, HTR1E, EHF, SIRT3, CLNK, FABP12, TGM5, CYP8B1, TIMM17A, SLC26A3, SLC22A9, CBLN1, ARHGAP5, ERBB2, ZFHX2, SACK1D, SLC4A3, KLHL1, SLC30A2, PGLYRP3, OR6Y1,
OR2K2, OR7D2, OR6C76, TMPRSS12, PCM1, NXPH4, OR5T1, NEUROG1, LALBA, CD5, HTR1A, COA4, DCTN1, CHRNA5, LMAN1L, KRT79, CACNG5, PAXIP1, GTF2I, TIMM8A, PHC1, SIM1, CEP250, EDDM3A, LRRC31,
YBX2, MOS, ASIC1, CCL26, CYP11A1, THEM5, KNCN, KHDC4, MSC, PDS5B, NEUROG3, MYL4, P2RY6, RNH1, BPIFA2, SACK1B, RGS8, ACOD1, ASPHD1, ANKS6, CEPT1, IMMT, BBLN, REXO2, MYL11,
OPRK1, HSD3B7, CHST8, PTP4A1, SELP, SCUBE3
